AMsoL(WBbt:0003931)
Caenorhabditis elegans, WormEnrichr library Anatomic Associations WormBase 2018

Set type: genes associated with an anatomical structure

Genes (19):
alr-1, ant-1.4, daf-6, dpy-31, F44A2.3, gon-14, grl-12, hlh-29, itr-1, lite-1, mab-31, mir-235, nas-37, rig-1, unc-33, unc-53, wrt-6, ZK792.4, ztf-16
